GOBP_GLOMERULAR_MESANGIAL_CELL_DIFFERENTIATION
Mus musculus, MSigDB 2026.2.Mm, GO biological process

glomerular mesangial cell differentiation

Exact source: GO:0072008

Members (6):
- Pdgfb (platelet derived growth factor subunit B)
- Notch1 (notch 1)
- Foxc2 (forkhead box C2)
- Gpr4 (G protein-coupled receptor 4)
- Cd34 (CD34 antigen)
- Acta2 (actin alpha 2, smooth muscle, aorta)
